# mitochondrial small ribosomal subunit (GO:0005763)

Organism: Homo sapiens
Source: miEAA, GO Annotations indirect mature

microRNAs (572):
hsa-let-7a-2-3p, hsa-let-7a-5p, hsa-let-7b-5p, hsa-let-7c-3p, hsa-let-7e-5p, hsa-let-7g-3p, hsa-miR-1-3p, hsa-miR-100-5p, hsa-miR-101-3p, hsa-miR-106a-3p, hsa-miR-106a-5p, hsa-miR-106b-5p, hsa-miR-10a-3p, hsa-miR-10a-5p, hsa-miR-10b-5p, hsa-miR-1202, hsa-miR-122-5p, hsa-miR-1226-3p, hsa-miR-1227-3p, hsa-miR-1233-5p, hsa-miR-1236-3p, hsa-miR-1237-3p, hsa-miR-1238-5p, hsa-miR-124-3p, hsa-miR-1243,
hsa-miR-1245b-5p, hsa-miR-1247-3p, hsa-miR-1248, hsa-miR-1251-3p, hsa-miR-1257, hsa-miR-125a-3p, hsa-miR-1262, hsa-miR-1267, hsa-miR-1270, hsa-miR-1273h-3p, hsa-miR-1273h-5p, hsa-miR-128-3p, hsa-miR-1285-3p, hsa-miR-1286, hsa-miR-129-5p, hsa-miR-1292-3p, hsa-miR-1296-5p, hsa-miR-1304-3p, hsa-miR-1304-5p, hsa-miR-1306-5p, hsa-miR-1307-3p, hsa-miR-1343-3p, hsa-miR-137-3p, hsa-miR-140-5p, hsa-miR-143-5p,
hsa-miR-1470, hsa-miR-148a-3p, hsa-miR-148b-3p, hsa-miR-149-3p, hsa-miR-149-5p, hsa-miR-150-3p, hsa-miR-150-5p, hsa-miR-151a-3p, hsa-miR-152-3p, hsa-miR-155-5p, hsa-miR-15a-5p, hsa-miR-15b-3p, hsa-miR-15b-5p, hsa-miR-16-5p, hsa-miR-17-5p, hsa-miR-181a-5p, hsa-miR-181b-2-3p, hsa-miR-181b-3p, hsa-miR-181b-5p, hsa-miR-181c-5p, hsa-miR-181d-5p, hsa-miR-1825, hsa-miR-1827, hsa-miR-185-5p, hsa-miR-186-3p,
hsa-miR-186-5p, hsa-miR-188-3p, hsa-miR-18a-3p, hsa-miR-1910-3p, hsa-miR-193a-5p, hsa-miR-193b-3p, hsa-miR-194-3p, hsa-miR-195-5p, hsa-miR-196a-3p, hsa-miR-196b-5p, hsa-miR-197-3p, hsa-miR-1972, hsa-miR-198, hsa-miR-203b-3p, hsa-miR-204-5p, hsa-miR-206, hsa-miR-20a-5p, hsa-miR-20b-3p, hsa-miR-20b-5p, hsa-miR-21-5p, hsa-miR-211-5p, hsa-miR-2113, hsa-miR-2114-3p, hsa-miR-2114-5p, hsa-miR-2116-3p,
hsa-miR-216a-3p, hsa-miR-218-5p, hsa-miR-219a-1-3p, hsa-miR-221-5p, hsa-miR-2276-5p, hsa-miR-2278, hsa-miR-2355-5p, hsa-miR-23a-3p, hsa-miR-24-3p, hsa-miR-2467-3p, hsa-miR-25-3p, hsa-miR-25-5p, hsa-miR-26a-5p, hsa-miR-26b-5p, hsa-miR-27a-3p, hsa-miR-27b-3p, hsa-miR-2861, hsa-miR-299-3p, hsa-miR-29b-1-5p, hsa-miR-29b-3p, hsa-miR-302a-3p, hsa-miR-302b-3p, hsa-miR-302c-3p, hsa-miR-302d-3p, hsa-miR-302e,
hsa-miR-30a-5p, hsa-miR-30b-3p, hsa-miR-30c-1-3p, hsa-miR-30c-2-3p, hsa-miR-30c-5p, hsa-miR-3120-5p, hsa-miR-3122, hsa-miR-3123, hsa-miR-3128, hsa-miR-3135b, hsa-miR-3136-3p, hsa-miR-3142, hsa-miR-3146, hsa-miR-3151-3p, hsa-miR-3154, hsa-miR-3157-5p, hsa-miR-3158-3p, hsa-miR-3160-3p, hsa-miR-3166, hsa-miR-3174, hsa-miR-3187-5p, hsa-miR-3192-5p, hsa-miR-3194-3p, hsa-miR-3194-5p, hsa-miR-3199,
hsa-miR-32-5p, hsa-miR-320a-3p, hsa-miR-320b, hsa-miR-320c, hsa-miR-320d, hsa-miR-320e, hsa-miR-324-5p, hsa-miR-331-3p, hsa-miR-335-3p, hsa-miR-338-3p, hsa-miR-339-5p, hsa-miR-34a-5p, hsa-miR-34b-3p, hsa-miR-3529-5p, hsa-miR-361-5p, hsa-miR-3612, hsa-miR-3614-5p, hsa-miR-3622a-3p, hsa-miR-3622b-3p, hsa-miR-363-3p, hsa-miR-3652, hsa-miR-365a-5p, hsa-miR-365b-5p, hsa-miR-3663-5p, hsa-miR-3664-3p,
hsa-miR-3664-5p, hsa-miR-3665, hsa-miR-3667-3p, hsa-miR-367-3p, hsa-miR-367-5p, hsa-miR-3672, hsa-miR-3678-3p, hsa-miR-3679-3p, hsa-miR-3680-3p, hsa-miR-3681-3p, hsa-miR-3688-5p, hsa-miR-3689a-3p, hsa-miR-3689b-3p, hsa-miR-3689c, hsa-miR-3689d, hsa-miR-372-3p, hsa-miR-373-3p, hsa-miR-377-5p, hsa-miR-378a-5p, hsa-miR-379-5p, hsa-miR-380-3p, hsa-miR-382-5p, hsa-miR-383-3p, hsa-miR-3913-5p, hsa-miR-3919,
hsa-miR-3921, hsa-miR-3926, hsa-miR-3929, hsa-miR-3934-5p, hsa-miR-3972, hsa-miR-3976, hsa-miR-412-3p, hsa-miR-423-3p, hsa-miR-424-5p, hsa-miR-4251, hsa-miR-4252, hsa-miR-4257, hsa-miR-4262, hsa-miR-4267, hsa-miR-4275, hsa-miR-4279, hsa-miR-4282, hsa-miR-4284, hsa-miR-4287, hsa-miR-4290, hsa-miR-4297, hsa-miR-4306, hsa-miR-431-5p, hsa-miR-4311, hsa-miR-4329,
hsa-miR-433-3p, hsa-miR-4418, hsa-miR-4420, hsa-miR-4421, hsa-miR-4423-5p, hsa-miR-4426, hsa-miR-4428, hsa-miR-4429, hsa-miR-4430, hsa-miR-4432, hsa-miR-4433a-3p, hsa-miR-4438, hsa-miR-4445-3p, hsa-miR-4451, hsa-miR-4463, hsa-miR-4469, hsa-miR-4470, hsa-miR-4474-3p, hsa-miR-4478, hsa-miR-4481, hsa-miR-4486, hsa-miR-4487, hsa-miR-4496, hsa-miR-4499, hsa-miR-450a-1-3p,
hsa-miR-450b-5p, hsa-miR-4511, hsa-miR-4522, hsa-miR-4524a-3p, hsa-miR-4534, hsa-miR-4537, hsa-miR-454-3p, hsa-miR-455-3p, hsa-miR-4635, hsa-miR-4638-5p, hsa-miR-4640-5p, hsa-miR-4644, hsa-miR-4646-3p, hsa-miR-4647, hsa-miR-4648, hsa-miR-4649-3p, hsa-miR-4649-5p, hsa-miR-4650-3p, hsa-miR-4650-5p, hsa-miR-4653-5p, hsa-miR-4654, hsa-miR-4662b, hsa-miR-4667-3p, hsa-miR-4676-5p, hsa-miR-4680-5p,
hsa-miR-4682, hsa-miR-4683, hsa-miR-4684-3p, hsa-miR-4684-5p, hsa-miR-4685-3p, hsa-miR-4691-3p, hsa-miR-4691-5p, hsa-miR-4695-5p, hsa-miR-4698, hsa-miR-4701-3p, hsa-miR-4705, hsa-miR-4713-5p, hsa-miR-4714-5p, hsa-miR-4722-5p, hsa-miR-4724-5p, hsa-miR-4725-5p, hsa-miR-4726-5p, hsa-miR-4728-5p, hsa-miR-4731-5p, hsa-miR-4733-5p, hsa-miR-4735-5p, hsa-miR-4745-5p, hsa-miR-4755-5p, hsa-miR-4758-5p, hsa-miR-4768-3p,
hsa-miR-4769-5p, hsa-miR-4771, hsa-miR-4772-3p, hsa-miR-4775, hsa-miR-4790-3p, hsa-miR-4795-3p, hsa-miR-4797-5p, hsa-miR-483-3p, hsa-miR-484, hsa-miR-485-5p, hsa-miR-490-3p, hsa-miR-493-5p, hsa-miR-495-5p, hsa-miR-496, hsa-miR-497-5p, hsa-miR-5003-3p, hsa-miR-5006-3p, hsa-miR-500a-3p, hsa-miR-5010-3p, hsa-miR-503-5p, hsa-miR-504-3p, hsa-miR-506-5p, hsa-miR-507, hsa-miR-508-3p, hsa-miR-508-5p,
hsa-miR-5088-3p, hsa-miR-5089-3p, hsa-miR-5089-5p, hsa-miR-509-3-5p, hsa-miR-509-5p, hsa-miR-5093, hsa-miR-510-5p, hsa-miR-512-3p, hsa-miR-512-5p, hsa-miR-513a-3p, hsa-miR-513a-5p, hsa-miR-513c-3p, hsa-miR-5186, hsa-miR-5189-5p, hsa-miR-5192, hsa-miR-5193, hsa-miR-5197-5p, hsa-miR-519d-3p, hsa-miR-520a-3p, hsa-miR-520b-3p, hsa-miR-520c-3p, hsa-miR-520d-3p, hsa-miR-520d-5p, hsa-miR-520e-3p, hsa-miR-524-5p,
hsa-miR-526b-3p, hsa-miR-532-3p, hsa-miR-541-3p, hsa-miR-542-3p, hsa-miR-543, hsa-miR-548a-3p, hsa-miR-548a-5p, hsa-miR-548ab, hsa-miR-548ad-5p, hsa-miR-548ae-3p, hsa-miR-548ae-5p, hsa-miR-548ah-3p, hsa-miR-548aj-3p, hsa-miR-548ak, hsa-miR-548al, hsa-miR-548am-3p, hsa-miR-548am-5p, hsa-miR-548ap-5p, hsa-miR-548aq-3p, hsa-miR-548aq-5p, hsa-miR-548ar-3p, hsa-miR-548ar-5p, hsa-miR-548as-5p, hsa-miR-548au-5p, hsa-miR-548av-3p,
hsa-miR-548av-5p, hsa-miR-548ay-5p, hsa-miR-548az-3p, hsa-miR-548b-5p, hsa-miR-548bb-5p, hsa-miR-548c-5p, hsa-miR-548d-5p, hsa-miR-548e-3p, hsa-miR-548e-5p, hsa-miR-548f-3p, hsa-miR-548h-5p, hsa-miR-548i, hsa-miR-548j-3p, hsa-miR-548j-5p, hsa-miR-548k, hsa-miR-548l, hsa-miR-548o-5p, hsa-miR-548p, hsa-miR-548s, hsa-miR-548w, hsa-miR-548x-3p, hsa-miR-548y, hsa-miR-550b-2-5p, hsa-miR-557, hsa-miR-5571-3p,
hsa-miR-558, hsa-miR-5581-5p, hsa-miR-5586-3p, hsa-miR-5588-3p, hsa-miR-5589-5p, hsa-miR-559, hsa-miR-5689, hsa-miR-5690, hsa-miR-5691, hsa-miR-5693, hsa-miR-5698, hsa-miR-5699-3p, hsa-miR-5702, hsa-miR-5705, hsa-miR-571, hsa-miR-574-5p, hsa-miR-575, hsa-miR-576-3p, hsa-miR-582-3p, hsa-miR-589-3p, hsa-miR-589-5p, hsa-miR-590-3p, hsa-miR-593-3p, hsa-miR-606, hsa-miR-6074,
hsa-miR-6086, hsa-miR-612, hsa-miR-613, hsa-miR-6134, hsa-miR-615-3p, hsa-miR-6165, hsa-miR-619-5p, hsa-miR-620, hsa-miR-622, hsa-miR-623, hsa-miR-629-3p, hsa-miR-633, hsa-miR-640, hsa-miR-642a-5p, hsa-miR-645, hsa-miR-6499-3p, hsa-miR-650, hsa-miR-6500-3p, hsa-miR-6501-3p, hsa-miR-6501-5p, hsa-miR-6504-3p, hsa-miR-6506-5p, hsa-miR-6508-3p, hsa-miR-6510-3p, hsa-miR-6511a-5p,
hsa-miR-6512-3p, hsa-miR-6513-5p, hsa-miR-6515-3p, hsa-miR-6516-5p, hsa-miR-653-3p, hsa-miR-654-5p, hsa-miR-655-5p, hsa-miR-657, hsa-miR-658, hsa-miR-661, hsa-miR-663b, hsa-miR-665, hsa-miR-6716-5p, hsa-miR-6720-5p, hsa-miR-6729-5p, hsa-miR-6732-3p, hsa-miR-6733-3p, hsa-miR-6734-3p, hsa-miR-6736-5p, hsa-miR-6742-3p, hsa-miR-6747-3p, hsa-miR-6748-3p, hsa-miR-6749-3p, hsa-miR-6754-3p, hsa-miR-676-5p,
hsa-miR-6761-5p, hsa-miR-6769a-5p, hsa-miR-6769b-5p, hsa-miR-6776-5p, hsa-miR-6778-3p, hsa-miR-6778-5p, hsa-miR-6779-5p, hsa-miR-6780a-5p, hsa-miR-6783-3p, hsa-miR-6785-5p, hsa-miR-6788-5p, hsa-miR-6790-3p, hsa-miR-6791-3p, hsa-miR-6792-3p, hsa-miR-6793-3p, hsa-miR-6799-5p, hsa-miR-6804-3p, hsa-miR-6805-3p, hsa-miR-6808-5p, hsa-miR-6817-3p, hsa-miR-6818-3p, hsa-miR-6818-5p, hsa-miR-6819-3p, hsa-miR-6821-3p, hsa-miR-6823-3p,
hsa-miR-6829-3p, hsa-miR-6831-5p, hsa-miR-6832-3p, hsa-miR-6838-5p, hsa-miR-6840-3p, hsa-miR-6843-3p, hsa-miR-6845-3p, hsa-miR-6848-3p, hsa-miR-6849-3p, hsa-miR-6851-5p, hsa-miR-6852-5p, hsa-miR-6858-3p, hsa-miR-6860, hsa-miR-6864-3p, hsa-miR-6867-3p, hsa-miR-6868-3p, hsa-miR-6869-5p, hsa-miR-6873-3p, hsa-miR-6877-3p, hsa-miR-6880-5p, hsa-miR-6881-3p, hsa-miR-6883-5p, hsa-miR-6884-5p, hsa-miR-6885-3p, hsa-miR-6888-3p,
hsa-miR-6890-3p, hsa-miR-6890-5p, hsa-miR-6892-3p, hsa-miR-6893-5p, hsa-miR-6895-3p, hsa-miR-7106-5p, hsa-miR-7108-5p, hsa-miR-7110-3p, hsa-miR-7113-3p, hsa-miR-7151-3p, hsa-miR-7152-5p, hsa-miR-7155-3p, hsa-miR-7158-3p, hsa-miR-7160-5p, hsa-miR-744-3p, hsa-miR-744-5p, hsa-miR-759, hsa-miR-764, hsa-miR-766-3p, hsa-miR-767-5p, hsa-miR-7703, hsa-miR-7851-3p, hsa-miR-7977, hsa-miR-8052, hsa-miR-8054,
hsa-miR-8055, hsa-miR-8063, hsa-miR-8070, hsa-miR-8073, hsa-miR-8077, hsa-miR-8081, hsa-miR-8082, hsa-miR-877-3p, hsa-miR-887-5p, hsa-miR-891a-3p, hsa-miR-892c-5p, hsa-miR-92a-1-5p, hsa-miR-92a-2-5p, hsa-miR-92a-3p, hsa-miR-92b-3p, hsa-miR-93-5p, hsa-miR-935, hsa-miR-937-5p, hsa-miR-939-3p, hsa-miR-940, hsa-miR-98-5p, hsa-miR-99a-5p
